Phenotype: respiratory growth: decreased (acetate)
Species: Saccharomyces cerevisiae S288C
Database: Saccharomyces Genome Database phenotype annotations
Parent terms: is a respiratory growth: decreased

Genes whose perturbation gives this phenotype (5):
- RCF1 (respiratory supercomplex assembly factor RCF1): null, classical genetics, nonfermentable carbon sources, observed at 30 deg C, and exacerbated at 37 deg C PMID:22405070
- PEX3 (Pex3p): null, classical genetics PMID:27392156
- NFU1 (Nfu1p): null, classical genetics, nonfermentable carbon source, impaired growth on acetate PMID:27532773; null, classical genetics, nonfermentable carbon source, strongly impaired growth on acetate; similar results in W303 PMID:27532773
- AFG1 (Afg1p): null, classical genetics, nonfermentable carbon source, respiratory growth is similar to wild type initially but declines slightly after 5 days of culture PMID:30301782
- ZNF1 (DNA-binding domain containing protein): null, classical genetics, nonfermentable carbon source PMID:25673751
